B-cell lymphoma
Drosophila melanogaster, Alliance of Genome Resources disease annotations

A non-Hodgkin lymphoma that has material basis in B cells.

Identifier: DOID:707
Synonyms: B-cell lymphocytic neoplasm; B-cell lymphomas; B-Cell Non-Hodgkin Lymphoma, Somatic; B-cell non-Hodgkins lymphoma
Parent terms: is a non-Hodgkin lymphoma; is a leukocyte disease
Child terms with annotated genes: mantle cell lymphoma (3); marginal zone lymphoma (2); follicular lymphoma (4); lymphoplasmacytic lymphoma (2); B-lymphoblastic leukemia/lymphoma (43); large B-cell lymphoma (13); mature B-cell neoplasm (71)
Evidence codes: IEA electronic annotation

Associated genes (7):
- Btk (Bruton tyrosine kinase): implicated via orthology, IEA based on BTK (Hsa)
- CG13950 (uncharacterized protein): marker via orthology, IEA based on Lgals1 (Rno)
- Clamp (Chromatin-linked adaptor for MSL proteins): implicated via orthology, IEA based on BCL6 (Hsa)
- E(z) (Enhancer of zeste): implicated via orthology, IEA based on EZH2 (Hsa), Ezh2 (Mmu)
- fs(1)h (female sterile (1) homeotic): implicated via orthology, IEA based on BRD2 (Hsa)
- Sdc (Syndecan): marker via orthology, IEA based on SDC1 (Hsa)
- tbrd-1 (testis-specifically expressed bromodomain containing protein-1): implicated via orthology, IEA based on BRD2 (Hsa)

Further genes annotated to more specific terms (116):
Cyp6g2 robo3 Cyp6a18 N Ercc1 Cht9 Myd88 Cyp6a8 Myc Cyp6g1 robo1 Cyp6a19 GstT2 Cyp6d4 Idgf5 spok Pc GstT3 Nup358 Cht10 Ance Ts Pvr CG9436 GstT4
Myb Xpd Lerp SPARC Nop60B cact Ance-3 Jheh3 CG7560 Cyp9b1 Cyp9f2 Calr Cyp9c1 tj CG34355 spn-B Cyp6a17 Idgf2 Ance-5 Cyp304a1 knk Smurf Hex-A Bhmt Tg
Galphas Diap2 CG10283 Hex-t2 Sod2 p53 Abl Cyp305a1 Acer Hex-C Cht7 Cyp9f3 Ku80 nonA spo CG14882 Kdsr Cbl Idgf1 Cyp6w1 CG10621 Dis3 Dcr-1 CG6788 Blimp-1
Cyp6a16 Cyp6a9 Ance-4 robo2 Rrp4 Cyp6d2 Diap1 Cyp6a13 CG10863 Cyp6a23 DNAlig4 XRCC1 GstT1 CG5969 Ccn ARY Cyp6a20 Jheh2 Gpxl Jheh1 Cyp18a1 Vha55 mei-P26 Cph Ras85D
Ance-2 Cyp9h1 Stat92E Cyp6a14 Idgf6 Idgf3 ry CycD Cyp303a1 RagC-D Cyp9b2 CG9095 Cyp6v1 Idgf4 Ranbp21 nonA-l
